GO term: regulation of microtubule cytoskeleton organization
Species: Nakaseomyces glabratus CBS 138
Database: Gene Ontology annotations
Description: Any process that modulates the frequency, rate or extent of the formation, arrangement of constituent parts, or disassembly of cytoskeletal structures comprising microtubules and their associated proteins.
Identifier: GO:0070507
Synonyms: regulation of microtubule cytoskeleton organisation; regulation of microtubule dynamics
Parent terms: is a regulation of microtubule-based process; is a regulation of cytoskeleton organization
Regulates: regulates microtubule cytoskeleton organization
Child terms with annotated genes: regulation of spindle organization (3)
Aspect: biological process
Evidence codes: IEA electronic annotation

Genes annotated directly (3):
- CAGL0M10153g: acts upstream of or within, IEA
- VIP1 (inositol polyphosphate kinase VIP1): acts upstream of or within, IEA
- CAGL0F06853g: acts upstream of or within, IEA

Further genes annotated to more specific terms (2):
- CAGL0J05346g
- CAGL0M11968g
